GO term: N-1-naphthylphthalamic acid binding
Species: Arabidopsis thaliana
Database: Gene Ontology annotations
Description: Binding to N-1-naphthylphthalamic acid, an auxin transport inhibitor.
Identifier: GO:0010013
Parent terms: is a monocarboxylic acid binding
Aspect: molecular function
Evidence codes: IDA direct assay

Genes annotated directly (2):
- APM1 (aminopeptidase M1): enables, IDA PMID:11891249
- APP1 (aminopeptidase P1): enables, IDA PMID:11891249
